GO0001960 negative regulation of cytokine mediated signaling pathway
Mus musculus, miEAA, miRWalk GO mature

microRNAs (7):
mmu-miR-103-3p mmu-miR-107-3p mmu-miR-17-5p mmu-miR-19b-3p mmu-miR-297a-5p mmu-miR-301b-3p mmu-miR-340-5p
